Organism: Mus musculus
Source: Rat Genome Database disease ontology annotations
Further genes annotated only to more specific terms: 1451
Evidence codes: EXP inferred from experiment; IAGP association of genotype and phenotype; ISO sequence orthology

Genes annotated directly (32):
- Abl1 (Abl proto-oncogene 1, non-receptor tyrosine kinase): ISO from CTD PMID:28288113
- Aff4 (AF4/FMR2 family, member 4): ISO from CTD PMID:25730767
- Ank1 (ankyrin 1, erythroid): ISO from CTD PMID:18728347
- Bmpr1b (bone morphogenetic protein receptor, type 1B): ISO from CTD PMID:15805157
- Cbfb (core binding factor beta): ISO from CTD PMID:17022082
- Chrng (cholinergic receptor, nicotinic, gamma polypeptide): ISO from CTD PMID:16826531
- Chuk (conserved helix-loop-helix ubiquitous kinase): ISO from CTD PMID:10346820
- Csf1r (colony stimulating factor 1 receptor): ISO PMID:30249809
- Dlx5 (distal-less homeobox 5): ISO from CTD PMID:10433909
- Flnb (filamin, beta): ISO PMID:14991055; ISO PMID:15994868
- Glb1 (galactosidase, beta 1): ISO from CTD PMID:7586649
- Hoxd11 (homeobox D11): ISO from CTD PMID:7925020
- Ift80 (intraflagellar transport 80): ISO from CTD PMID:17468754
- Igf2 (insulin-like growth factor 2): ISO from CTD PMID:9349812
- Itgb1bp1 (integrin beta 1 binding protein 1): ISO from CTD PMID:17567669
- Kif3a (kinesin family member 3A): ISO from CTD PMID:17698054
- Mir17hg (Mir17 host gene (non-protein coding)): ISO from CTD PMID:21892160
- Nans (N-acetylneuraminic acid synthase (sialic acid synthase)): ISO from CTD PMID:27213289
- Nipbl (NIPBL cohesin loading factor): ISO from CTD PMID:19763162
- Nppc (natriuretic peptide type C): ISO from CTD PMID:17676597
- Npr2 (natriuretic peptide receptor 2): IAGP from MouseDO
- Pcsk5 (proprotein convertase subtilisin/kexin type 5): ISO from CTD PMID:18519639
- Rps6ka3 (ribosomal protein S6 kinase A3): ISO from CTD PMID:8955270
- Sh3pxd2b (SH3 and PX domains 2B): ISO from CTD PMID:19669234
- Slc26a2 (solute carrier family 26 (sulfate transporter), member 2): ISO from CTD PMID:18925670
- Slc34a1 (solute carrier family 34 (sodium phosphate), member 1): ISO from CTD PMID:9560283
- Tgfb2 (transforming growth factor, beta 2): ISO from CTD PMID:9217007
- Tmco1 (transmembrane and coiled-coil domains 1): ISO from CTD PMID:20018682
- Tnfrsf11a (tumor necrosis factor receptor superfamily, member 11a, NFKB activator): ISO PMID:10615125
- Trp53 (transformation related protein 53): EXP from CTD PMID:9493073
- Trps1 (transcriptional repressor GATA binding 1): ISO from CTD PMID:19759027
- Zic3 (zinc finger protein of the cerebellum 3): ISO from CTD PMID:17127413

Disease: bone development disease
A bone disease that results in abnormal growth and development located in bone or located in cartilage.
Identifier: DOID:0080006
Synonyms: bone dysplasia; bone dysplasias; developmental bone disease; developmental bone diseases
Parent terms: is a bone disease; is a Developmental Disease
Child terms with annotated genes: Marshall-Smith syndrome (1); developmental dysplasia of the hip (100); kyphomelic dysplasia (1); craniolenticulosutural dysplasia (3); Miura type epiphyseal chondrodysplasia (1); STAD syndrome (1); FICUS syndrome (1); Elsahy-Waters syndrome (1); vitamin D-dependent rickets (3); mandibuloacral dysplasia (3); split hand-foot malformation (11); Fuhrmann syndrome (1); camptodactyly-tall stature-scoliosis-hearing loss syndrome (1); Lenz-Majewski hyperostotic dwarfism (1); Malan syndrome (1); SHOX-related short stature (1); clubfoot (142); Proteus syndrome (2); Marfan syndrome (98); KBG syndrome (6); dysostosis (464); osteochondrodysplasia (375); nevoid basal cell carcinoma syndrome (9); Gorham's disease (1); Roifman-Chitayat Syndrome (2); Spondyloepimetaphyseal Dysplasia, Aggrecan Type (1); Platybasia (2); Acro-Osteolysis (11); Funnel Chest (130); RHIZOMELIC DYSPLASIA, AIN-NAZ TYPE (1); BOUDIN-MORTIER SYNDROME (1); Osteofibrous Dysplasia (1); Short Stature, Brachydactyly, Intellectual Developmental Disability, and Seizures (1); micromelia (6); RHIZOMELIC LIMB SHORTENING WITH DYSMORPHIC FEATURES (1); Verheij Syndrome (1); Pectus Carinatum (86); Short Stature, Facial Dysmorphism, and Skeletal Anomalies with or without Cardiac Anomalies (2); Skeletal Dysplasia And Progressive Central Nervous System Degeneration, Lethal (1); APLASIA/HYPOPLASIA INVOLVING BONES OF THE LOWER LIMBS (3); NEURODEVELOPMENTAL DISORDER WITH DYSMORPHIC FACIES AND ISCHIOPUBIC HYPOPLASIA (1); Disproportionate Tall Stature (17); Gigantism (12); Neurodevelopmental Disorder with Craniofacial Dysmorphism and Skeletal Defects (1); Bent Bone Dysplasia Syndrome (3); EVEN-PLUS SYNDROME (1); CHOPS Syndrome (1); Dwarfism (844); Santos Syndrome (1); Short Stature, Auditory Canal Atresia, Mandibular Hypoplasia, Skeletal Abnormalities (1); Gracile Bone Dysplasia (1); Shwachman-Diamond Syndrome 2 (1); PELGER-HUET ANOMALY WITH MILD SKELETAL ANOMALIES (1)
